Gene list: Parkes Weber syndrome
Species: Homo sapiens
Database: Enrichr library Rare Diseases AutoRIF ARCHS4 Predictions
Set type: genes associated with a disease
Resource: https://amp.pharm.mssm.edu/geneshot/

Genes (200):
A2M, ABL1, ACO1, ACSM5, ADGRA2, ADH1B, AGT, ALB, ALDH4A1, AMBP, ANO6, AOX1, APLP2, APOA5, APOC1, APOC4-APOC2, APOH, ARHGAP31, ARHGEF10L, ARHGEF11, ARHGEF17, ASGR2, ATRN, BOK, C1R,
C1RL, C1S, C2, C3, C4A, C4B, C4BPA, C8A, C8B, CD81, CDC42BPB, CERS2, CFB, CFH, CHPF2, CIC, CNOT12, COL16A1, COL18A1, COL4A2, CPB2, CRTAP, CTIF, CYFIP1, CYP27A1,
DDR2, DOCK6, DPYS, EFEMP2, EHD2, EMILIN1, ENG, EPAS1, EPHX1, F11, F2, F7, FBN1, FGA, FGB, FGL1, FNDC3B, FOSL2, FTCD, FURIN, FZD4, GAA, GASK1B, GLUD1, GNS,
GSN, H6PD, HDLBP, HEG1, HP, HPN, HPR, HPX, HSPG2, HTRA1, IGF2R, IL13RA1, IL6ST, INF2, INPPL1, ISY1-RAB43, ITGB5, ITIH1, ITIH3, ITIH4, JCAD, KHNYN, KIF1C, KLF9, LAMA4,
LAMB1, LAMB2, LAMC1, LAMP1, LASP1, LRP1, LRP10, LRP5, LRRC32, LTBP2, MAPKAPK2, MAT1A, MBL2, MGAT1, MGAT4B, MINK1, MMP14, MOGS, MRC2, MST1, MXRA8, MYH9, MYO1C, NAGLU, NCOR2,
NDST1, NFE2L1, NID1, NOMO1, NOP9, NOTCH2, NUCB1, OAF, ORM1, ORM2, PAH, PC, PDGFRB, PICALM, PLEKHM2, PLG, PLOD1, PLXNB2, PLXND1, PNPLA6, PPP1R12C, PPP6R2, PROC, PXDC1, RRBP1,
RUSF1, RXRA, SASH1, SDF4, SEC16B, SEC61A1, SELENON, SERPINA1, SERPINF2, SERPING1, SH3PXD2A, SH3PXD2B, SKI, SLC12A4, SLC38A10, SLC38A3, SLC39A14, SLC39A7, SLC4A2, SNX33, SNX9, SORBS3, SPTBN1, SUPT6H, SURF4,
TAOK2, TBC1D2B, TBC1D9B, TF, TFE3, TGFBR2, TGOLN2, TIMP2, TLN1, TMBIM1, TMEM127, TMEM63B, TNS1, TNS2, TNS3, TPCN1, TRIP12, TSPAN9, TTYH3, VTN, WDR81, ZC3H7B, ZCCHC24, ZDHHC5, ZSWIM8
